microRNA set: oxoglutarate dehydrogenase (succinyl-transferring) activity (GO:0004591)
Species: Mus musculus
Database: miEAA, GO Annotations indirect mature

microRNAs (36):
- mmu-miR-466d-3p
- mmu-miR-295-3p
- mmu-miR-717
- mmu-miR-467f
- mmu-miR-105
- mmu-miR-5125
- mmu-miR-664-3p
- mmu-miR-466a-3p
- mmu-miR-129-1-3p
- mmu-miR-669m-3p
- mmu-miR-3473d
- mmu-miR-466e-3p
- mmu-miR-291a-5p
- mmu-miR-3110-5p
- mmu-miR-1896
- mmu-miR-294-3p
- mmu-miR-302d-3p
- mmu-miR-129-2-3p
- mmu-miR-3085-3p
- mmu-miR-674-5p
- mmu-miR-467g
- mmu-miR-291a-3p
- mmu-miR-150-5p
- mmu-miR-302b-3p
- mmu-miR-3097-3p
- mmu-miR-466g
- mmu-miR-302a-3p
- mmu-miR-466n-3p
- mmu-miR-3064-5p
- mmu-miR-126a-5p
- mmu-miR-297b-3p
- mmu-miR-291b-5p
- mmu-miR-509-5p
- mmu-miR-466l-3p
- mmu-miR-5127
- mmu-miR-541-5p
